# cerebellar granule cell precursor proliferation

Organism: Rattus norvegicus
Source: Gene Ontology annotations
Aspect: biological process
Evidence codes: ISO sequence orthology; ISS sequence or structural similarity

The multiplication or reproduction of neuroblasts that will give rise to granule cells. A granule cell is a glutamatergic interneuron found in the cerebellar cortex.

Genes annotated directly (3):
- Atf5 (activating transcription factor 5): involved in, ISS; ISO
- Rora (RAR-related orphan receptor A): involved in, ISO
- Shh (sonic hedgehog signaling molecule): involved in, ISS; ISO

Genes annotated directly: acts upstream of or within, ISO (4):
Gbx2, Psmg1, Rere, Zfp423

Identifier: GO:0021930
Parent terms: is a cell proliferation in external granule layer
